GAD Gene-Disease Associations
Organism: Homo sapiens
Source: Harmonizome
Gene-disease associations curated from genetic association studies

nasopharyngeal neoplasms; radiation pneumonitis: TGFB1, XRCC1, XRCC3
  disease cluster belonging to disease group cancer (Genetic Association Database)
preeclampsia.: EPHX1
  A hypertension occurring during pregnancy characterized by large amounts of protein in the urine (proteinuria) and edema, usually by the last trimester of pregnancy. (Human Disease Ontology, DOID_10591)
cardiopulmonary disease: NOS3
  A congestive heart failure that involves a failure of the right side of the heart and is characterized by an enlargement of the right ventricle of the heart as a response to increased resistance or high blood pressure in the lungs. (Human Disease Ontology, DOID_8515)
depressive symptoms: APOE
  disease cluster belonging to disease group aging (Genetic Association Database)
pheochromocytoma: CUL2, RET, SDHB, SDHD, VHL
  Pheochromocytomas (also known as chromaffin tumors) produce, store, and secrete catecholamines. Pheochromocytomas usually originate from the adrenal medulla but may also develop from chromaffin cells in or about sympathetic ganglia. A common symptom of pheochromocytoma is hypertension owing to release of catecholamines. (Human Phenotype Ontology, HP_0002666)
ige. spt: CD14
  disease cluster belonging to disease group immune (Genetic Association Database)
digoxin, bioavailability: ABCB1
  disease cluster belonging to disease group pharmacogenomic (Genetic Association Database)
hypoglycemia: CYP2C9, CYP2D6
hair: FRAS1, TCHH, TCHHL1, THADA, TSHR, WNT10A
  1: A slender threadlike outgrowth of the epidermis of an animal; especially: one of the usually pigmented filaments that form the characteristic coat of a mammal. 2: The hairy covering of an animal or a body part; especially: the coating of hairs on a human head. (BRENDA Tissue and Enzyme Source Ontology, BTO_0001501)
creutzfeldt-jakob disease; creutzfeldt-jakob syndrome: CTSD, MAPT, PRNP
  disease cluster belonging to disease group neurological (Genetic Association Database)
overweight: ACE, GNB3, INSIG2, LEP, LIPE
hemodialysis: CR1, VEGFA
myelopathy/tropical spastic paraparesis: MMP9
  disease cluster belonging to disease group other (Genetic Association Database)
tenoxicam bioequivalence: CYP2C8, CYP2C9
  disease cluster belonging to disease group pharmacogenomic (Genetic Association Database)
cryoglobulinemia: HLA-DRB1
  A condition characterized by the presence of cryoglobulins in the blood. Cryoglobulins are abnormal proteins that precipitate within the microvasculature on exposure to cold; microvasculature effects of cryoglobulinemia may result in restricted tissue blood flow, tissue hypoxia, and tissue necrosis. --2004 (Experimental Factor Ontology, EFO_0005846)
5-fluorouracil sensitivity.: MTHFR
  disease cluster belonging to disease group pharmacogenomic (Genetic Association Database)
aromatase excess syndrome: CYP19A1
contact hypersensitivity: TNF
  anomaly in an antigen-elicited cellular immune reaction that results in tissue damage, but does not require Ab participation; the response is seen at the area of contact (Mammalian Phenotype Ontology, MP_0002534)
uric acid concentrations: GCKR, CARMIL1, PDZK1, SLC16A9, SLC22A11
  disease cluster belonging to disease group metabolic (Genetic Association Database)
hashimoto disease; hypothyroidism; postpartum thyroiditis: CTLA4
  disease cluster belonging to disease group immune (Genetic Association Database)
total ige. spt. fev1: GSTP1
  disease cluster belonging to disease group immune (Genetic Association Database)
dupuytren's disease: TGFBR1, TGFBR2, TGFBR3
  disease cluster belonging to disease group other (Genetic Association Database)
baroflex sensitivity: EDNRA
  disease cluster belonging to disease group unknown (Genetic Association Database)
fibroma: CTNNB1
testosterone; estradiol; androstenedione; dhea; progesterone: COMT, CYP11A1, CYP17A1, CYP19A1, CYP1B1
  disease cluster belonging to disease group metabolic (Genetic Association Database)
fev1: ADRB2, TLR4
  Measure of the maximum amount of air that can be expelled in a given number of seconds during a FORCED VITAL CAPACITY determination . It is usually given as FEV followed by a subscript indicating the number of seconds over which the measurement is made, although it is sometimes given as a percentage of forced vital capacity. (Experimental Factor Ontology, EFO_0004314)
barrett esophagus; esophagitis, peptic; gastroesophageal reflux; peptic esophagitis: GSTM1, GSTP1, GSTT1
  disease cluster belonging to disease group unknown (Genetic Association Database)
gilbert disease; hyperbilirubinemia: UGT1A1, UGT1A3, UGT1A7
  disease cluster belonging to disease group metabolic (Genetic Association Database)
blue vs green eyes: OCA2, SLC24A4, TYR, TYRP1
  disease cluster belonging to disease group other (Genetic Association Database)
megakaryocytic malignancies: GATA1
  disease cluster belonging to disease group other (Genetic Association Database)
